Organism: Rattus norvegicus
Source: Gene Ontology annotations
Aspect: biological process
Evidence codes: ISO sequence orthology

Genes annotated directly (3):
- Fgf10 (fibroblast growth factor 10): acts upstream of or within, ISO
- Fgfr2: acts upstream of or within, ISO
- Fgfr3: involved in, ISO

GO term: fibroblast growth factor receptor apoptotic signaling pathway
An apoptotic signaling pathway that starts with a ligand binding to, or being withdrawn from, a fibroblast growth factor receptor (FGFR).
Identifier: GO:1902178
Synonyms: FGF receptor signaling pathway involved in apoptotic cell death; FGF receptor signaling pathway involved in apoptotic process; FGF receptor signaling pathway involved in apoptotic programmed cell death; FGF receptor signaling pathway involved in programmed cell death by apoptosis; FGF receptor signalling pathway involved in apoptotic cell death; FGF receptor signalling pathway involved in apoptotic process
Parent terms: is a fibroblast growth factor receptor signaling pathway; is a extrinsic apoptotic signaling pathway
